Organism: Homo sapiens
Source: miEAA, NPInter precursor

microRNAs (1):
- hsa-mir-99a

microRNA set: FOXRED2
